Organism: Homo sapiens
Source: ChEA3 tissue library, lymphatic
Content: genes co-expressed with the factor in samples of this tissue

Co-expressed genes (300):
ZNF506 ZNF527 ZNF493 AGO3 ZNF626 ZNF141 ZNF43 PHC3 ZNF737 TUT4 ZNF264 ZNF791 PGBD4 ZNF675 CTD-2245F17.3 ABHD18 ZNF585A C4orf36 ZNF766 JMJD1C SMG1 ZNF430 ZNF557 CYB5R5 RESF1
ZNF100 ZNF253 ATP9B DDX6 CNTRL LNPEP ZNF808 BPTF XKR9 KRABD5 NPAP1 TCEANC2 ZNF568 CARF ZNF8 RC3H1 RAB3IP TNRC6B L2HGDH ZNF107 MED28 RP11-169L17.3 ZBTB24 DOCK11 ZNF382
ZNF169 GYG2P1 SLC35E3 RP11-111M22.2 WDPCP LRP2BP SCAF11 TMEM154 ASH1L ZNF268 ZNF431 LRCH3 RBM28 ITSN2 DENND4A RNFT2 MPV17L MYCBP2 ARID1B GABPB2 FBXL20 CHD2 GVINP1 HELB ESCO1
ZNF26 VPS13B ZNF714 ATF7IP HINFP ATP10B USF3 ZNF233 ZNF780B ZNF616 ZNF793 TRIM38 RP11-307A17.2 SLC52A1 NCOA3 USP34 ZNF66 CYSLTR1 MGA C2CD3 FNBP1P1 LRRC57 ZNF594 C2orf81 OLA1P3
CENPC TMEM182 GLIPR1L2 ZNF790 TYW5 KDM5A LRRC74B SETX ALG11 SPG11 ZNF776 P2RX5-TAX1BP3 RHBDD1 ANKRD44 HTN3 ZBTB25 NSD1 OPRD1 RHD ZNF826P NIPBL CEP97 MAB21L3 ATP2B1 ARID4A
TRIM72 ZNF551 ZNF782 ZNF546 ZNF724 ALMS1 ESR2 COL19A1 ARID4B RAD51B RPAP2 KDM4C KANSL1 ZNF148 BLOC1S6 RP11-102M11.1 BTLA ZNF587B ZNF417 CTB-133G6.1 PPM1K ZNF347 CTC-281F24.3 DHX36 HERC2P8
MARCHF1 RAD51D PDE6A ZNF555 BOD1L1 UTY DCLRE1C TMEM212 RP11-12J10.3 FTO GPALPP1 HLA-V HERC2P5 PPP5D1P ZNF674 CEP350 FBXL18 ZNF814 PCF11 SON ZNF549 DDX50P1 PTPN2P1 HNRNPA1P54 SHOC2
VPS13C GS1-124K5.2 ZNF660 XRN1 IKZF3 BRD10 DMXL1 GCC2 RBM12B SEC14L6 NCMAP XPNPEP3 ORC4 LRRC37A4P KPNA5 MCPH1 ZBTB8B SETDB2 KMT2A ZNF441 CEP135 METTL16 ATM ZNF440 ZNF397
SP110 PCDHGA8 LPIN1 SLC60A2 ZNF726 SMCHD1 ZNF665 TMEM78 RNF169 SHISAL2A PRRC2C PEX26 CDK12 S100PBP LINC02898 C6orf163 ERV3-1 ZNF99 INO80D PCDHB1 MORC3 STX7 MBD5 PABIR3 ZNF585B
SLC9A4 HLA-DQA1 PARP15 PRR14L COA1 ICE2 PFN1P2 PPIAL4G ZSCAN30 ADAMTSL3 AC002400.1 SP100 C12orf42 ZNF510 BICRAL TRNT1 TBC1D8B PIKFYVE AP4S1 ASXL2 ZKSCAN3 SP140L TTC34 STRBP PXMP4
GDAP2 RICTOR TRMT10B RSBN1 ABHD1 ZSCAN12 CATSPERG ZNF621 LPAR5 TLR6 TRPM7 THAP6 KMT2E NRDE2 SHISA9 C12orf76 ASTN2 OTULIN ELK4 MED13 PHF3 EYS FCHSD2 MIPOL1 SYNRG
MYLK3 MTRFR SP4 ZNF525 ZNF234 ERVW-1 ZNF587P1 GALR1 ZNF678 MCM9 YES1P1 TMEM266 ZFP14 ZFC3H1 ZNF70 SMG1P4 NOS1 ZNF681 AP000769.1 RP11-10O17.1 NAA25 DOCK8 DLEU1 ARL10 SLC16A7

Transcription factor: ZNF708 (zinc finger protein 708)
